large ribosomal subunit
Canis lupus familiaris, Gene Ontology annotations

The larger of the two subunits of a ribosome. Two sites on the ribosomal large subunit are involved in translation, namely the aminoacyl site (A site) and peptidyl site (P site).

Identifier: GO:0015934
Synonyms: ribosomal large subunit
Parent terms: is a ribosomal subunit
Child terms with annotated genes: organellar large ribosomal subunit (49); cytosolic large ribosomal subunit (214)
Aspect: cellular component
Evidence codes: IBA biological aspect of ancestor; IEA electronic annotation; ISS sequence or structural similarity

Genes annotated directly (3):
- A0A8I3N0W2: part of, IBA
- MRPL20 (mitochondrial ribosomal protein L20): part of, IBA
- RPL27 (ribosomal protein L27): part of, ISS

Genes annotated directly: part of, IEA (59):
A0A8I3MIL1, MRPL30, RPL10A, A0A8I3PJX7, A0A8I3S4B1, A0A8I3SCD0, A0A8I3S3I3, LOC106559613, RPL10, A0A8I3PGP8, A0A8I3MWI7, LOC106557880, A0A8I3N464, A0A8I3MVA1, LOC100856299, RPL35, LOC106559787, LOC608703, LOC106559504, A0A8I3NDK1, LOC119876411, LOC102157274, A0A8I3NWX5, LOC119871403, A0A8I3RZN9,
LOC119864483, RPL23, MRPL22, RPL10L, RPL14, LOC100683928, MRPL1, A0A8I3P848, A0A8I3P1A7, A0A8I3PAX7, A0A8I3QVP2, A0A8I3N0R0, A0A8I3Q654, LOC490332, A0A8I3NL12, LOC111096978, A0A8I3N6Y5, MRPL15, RPL13A, MRPL32, A0A8I3Q703, LOC119877482, A0A8I3Q150, RPL12, LOC119872019,
A0A8I3S5Y0, MRPL11, A0A8I3NXS2, A0A8I3QWC8, RPL8, A0A8I3Q7M1, A0A8I3MFN0, LOC607191, LOC106557693

Further genes annotated to more specific terms (205):
A0A8I3S0L3, A0A8I3RZY1, A0A8I3NG76, A0A8I3NBC5, A0A8I3PIG4, MRPL24, A0A8I3N253, A0A8I3Q5J9, A0A8I3NSS3, A0A8I3MY50, LOC106558139, A0A8I3P5J5, A0A8I3Q2V8, RPL15, RPL36AL, LOC102157323, LOC106557682, A0A8I3RWN5, A0A8I3PHB8, LOC106559080, MRPL55, RPL9, LOC119868360, A0A8I3MH57, A0A8I3Q1L2,
A0A8I3NKF2, LOC119868317, MRPL13, LOC106559163, RPL29, RPL3L, A0A8I3MZ02, LOC100856765, MRPL51, A0A8I3RTS4, RPL13, A0A8I3MPT3, LOC106557657, A0A8I3MSV8, RPL19, A0A8I3SAH2, LOC106558419, A0A8I3NEV9, MRPL16, LOC111096443, LOC119880471, MRPL41, A0A8I3NSI9, A0A8I3PC01, MRPL37,
A0A8I3N9B2, A0A8I3MQA9, A0A8I3RQR8, LOC100684485, A0A8I3PNK6, LOC100686620, MRPL3, LOC100686592, MRPL47, A0A8I3S1K4, GADD45GIP1, A0A8I3MYT3, RPL7A, A0A8I3PE87, A0A8I3QML4, A0A8I3PEN2, A0A8I3NJK5, A0A8I3RX87, A0A8I3P0W3, A0A8I3PMC8, LOC106560013, MRPL54, A0A8I3NXC5, A0A8I3PKS1, LOC100687687,
A0A8I3S048, RPL28, NSUN3, MRPL39, A0A8I3PLT9, A0A8I3RZX6, MRPL38, A0A8I3P022, LOC106559663, A0A8I3Q483, MRPL27, MRPL2, A0A8I3QX28, MRPS30, RPL18, MRPL40, LOC119865614, RPL30, MRPL10, RPLP0, A0A8I3NV43, LOC119868876, A0A8I3NVU5, MRPL12, A0A8I3PTW2,
LOC119876965, A0A8I3MIK7, A0A8I3PHW2, A0A8I3NYQ5, A0A8I3P7V1, A0A8I3P526, RPL32, A0A8I3P7D0, MRPL35, A0A8I3NNK8, A0A8I3MKB4, MRPL50, MRPL58, LOC100685290, LOC106558923, A0A8I3PCR9, RPLP1, LOC100682801, LOC102153530, A0A8I3S3N1, MRPL19, RPL7L1, A0A8I3Q8U4, A0A8I3PMH9, A0A8I3PTV2,
MRPL43, RPLP2, A0A8I3S6U6, A0A8I3N5A6, LOC119876347, A0A8I3N7W1, A0A8I3Q8U8, A0A8I3PM43, RPL3, LOC479087, A0A8I3N3Q2, RPL34, A0A8I3NAJ4, LOC119868860, A0A8I3MH53, MRPL18, LOC100685685, A0A8I3QER7, MRPL23, A0A8I3MCP6, LOC100687166, RPL24, MRPL52, MRPL9, LOC608750,
MRPS18A, A0A8I3NR01, MRPL42, LOC102155800, LOC119873878, LOC119870509, A0A8I3P934, A0A8I3MJP9, A0A8I3MTZ2, A0A8I3NKT5, MRPL36, LOC102156556, MRPL28, A0A8I3MY99, A0A8I3Q534, LOC106558335, MRPL49, A0A8I3N334, MRPL57, RPL36, A0A8I3MUQ1, A0A8I3PHX4, A0A8I3MQ91, UBA52, A0A8I3NPC2,
RPL4, A0A8I3NJT5, LOC119877541, MRPL46, RPL22, A0A8I3ML69, A0A8I3QM43, A0A8I3P7N2, MRPL4, LOC100686364, A0A8I3MME4, LOC106558887, A0A8I3MIG3, A0A8I3S3E7, A0A8I3MP22, LOC119879425, RPL35A, A0A8I3NRG8, A0A8I3N5V6, A0A8I3N0Y6, A0A8I3NNW4, RPL18A, RPL38, LOC610388, MRPL44,
RPL37A, RPL7, A0A8I3PX95, LOC102154393, LOC106557771
